Organism: Homo sapiens
Source: DisGeNET, all sources
Class: Neoplastic Process

Score below 0.1, mostly text-mined (49):
- CDX2 (caudal type homeobox 2)
- CEACAM5 (CEA cell adhesion molecule 5)
- CEACAM3 (CEA cell adhesion molecule 3)
- CEACAM7 (CEA cell adhesion molecule 7)
- MRC1 (mannose receptor C-type 1)
- PIK3CA (phosphatidylinositol-4,5-bisphosphate 3-kinase catalytic subunit alpha)
- PSG2 (pregnancy specific beta-1-glycoprotein 2)
- MIR21 (microRNA 21)
- KRAS (KRas proto-oncogene, GTPase)
- AKT1 (AKT serine/threonine kinase 1)
- ALCAM (activated leukocyte cell adhesion molecule)
- ASPH (aspartate beta-hydroxylase)
- BCL2 (BCL2 apoptosis regulator)
- CD44 (CD44 molecule (IN blood group))
- VCAN (versican)
- ERBB2 (erb-b2 receptor tyrosine kinase 2)
- ERBB3 (erb-b2 receptor tyrosine kinase 3)
- FLT1 (fms related receptor tyrosine kinase 1)
- GUCY2C (guanylate cyclase 2C)
- IL1B (interleukin 1 beta)
- IL1RN (interleukin 1 receptor antagonist)
- IL6 (interleukin 6)
- KCNQ1 (potassium voltage-gated channel subfamily Q member 1)
- MLH1 (mutL homolog 1)
- MMP2 (matrix metallopeptidase 2)
- MSH2 (mutS homolog 2)
- MUC2 (mucin 2, oligomeric mucus/gel-forming)
- PEBP1 (phosphatidylethanolamine binding protein 1)
- PIK3CB (phosphatidylinositol-4,5-bisphosphate 3-kinase catalytic subunit beta)
- PIK3CD (phosphatidylinositol-4,5-bisphosphate 3-kinase catalytic subunit delta)
- PIK3CG (phosphatidylinositol-4,5-bisphosphate 3-kinase catalytic subunit gamma)
- PTGS2 (prostaglandin-endoperoxide synthase 2)
- RET (ret proto-oncogene)
- SOX9 (SRY-box transcription factor 9)
- SRY (sex determining region Y)
- STAT3 (signal transducer and activator of transcription 3)
- TYMS (thymidylate synthetase)
- VEGFA (vascular endothelial growth factor A)
- AXIN2 (axin 2)
- MAP7 (microtubule associated protein 7)
- DKK1 (dickkopf Wnt signaling pathway inhibitor 1)
- CD274 (CD274 molecule)
- RETREG1 (reticulophagy regulator 1)
- IL22RA1 (interleukin 22 receptor subunit alpha 1)
- DDA1 (DET1 and DDB1 associated 1)
- MLKL (mixed lineage kinase domain like pseudokinase)
- MACC1 (MET transcriptional regulator MACC1)
- MIR126 (microRNA 126)
- MIR215 (microRNA 215)

Disease: Stage II Colon Cancer
UMLS: C0278479
